Decreased Bone Trabecula Number MP:0010869
Mus musculus, Enrichr library MGI Mammalian Phenotype Level 4 2024

Set type: genes associated with a phenotype
Resource: http://www.informatics.jax.org/

Genes (66):
Fbn1, Mcph1, Stim1, Cnot3, Akr1a1, Col2a1, Nlrp3, Abhd5, Fgfr3, Rassf2, Sh3bp2, Cthrc1, Bbln, Abcb4, Fblim1, Ror2, Ppib, Idh2, Twsg1, Ano5, Chsy1, Scube2, Mecom, Smpd3, Cldn18,
Acbd5, Tnfsf11, Ccn3, Notch3, Ifngr1, Serpinf1, Gas5, Adipoq, Pls3, Cebpb, Slc39a14, Xylt1, Fig4, Col1a2, Fzd9, Tead3, Inpp5d, Hfe, Lmna, Ciita, Naca, Jak1, P3h1, Itln1, Galc,
Clec2d, Runx2, Ifitm5, Il10, Eif4e3, Col1a1, Clec11a, Tmem119, Mgp, THUMPD3-AS1, Wwox, Gna11, Notch2, Zbtb40, Son, Rps6ka3
